dermomyotome
Danio rerio, ZFIN single-gene phenotypes, by affected structure or process

Epithelial sheet on the external surface of the somite that gives rise to trunk, muscle and dermis.

Identifier: ZFA:0001513
Synonyms: dermomyotomes
Parent terms: is a anatomical entity; is a epithelium
Aspect: zebrafish anatomy

Genes whose perturbation gives this phenotype (3):
- kcnj13 (potassium inwardly rectifying channel subfamily J member 13): (mislocalised) kcnj13<dhi2059Tg/+> ZDB-PUB-200618-4
- qkia (QKI, KH domain containing, RNA binding a): (increased amount) qkia<t31954/t31954> ZDB-PUB-110429-22
- ripply1 (ripply transcriptional repressor 1): (increased amount) WT + MO1-ripply1 + MO4-tp53 ZDB-PUB-150301-4
